neutral L-amino acid transmembrane transporter activity (GO:0015175)
Homo sapiens, miEAA, GO Annotations indirect mature

microRNAs (552):
hsa-let-7b-5p, hsa-miR-106a-5p, hsa-miR-106b-5p, hsa-miR-10a-5p, hsa-miR-122-5p, hsa-miR-1224-3p, hsa-miR-1226-3p, hsa-miR-1226-5p, hsa-miR-1227-3p, hsa-miR-1227-5p, hsa-miR-1228-3p, hsa-miR-1234-3p, hsa-miR-1237-5p, hsa-miR-1238-3p, hsa-miR-124-3p, hsa-miR-1247-3p, hsa-miR-1249-5p, hsa-miR-1253, hsa-miR-1255a, hsa-miR-1255b-5p, hsa-miR-125a-3p, hsa-miR-125a-5p, hsa-miR-125b-2-3p, hsa-miR-126-3p, hsa-miR-1260a,
hsa-miR-1260b, hsa-miR-1264, hsa-miR-1267, hsa-miR-1273h-3p, hsa-miR-1273h-5p, hsa-miR-1277-5p, hsa-miR-1281, hsa-miR-1285-3p, hsa-miR-1292-5p, hsa-miR-1293, hsa-miR-1295a, hsa-miR-1295b-3p, hsa-miR-1304-3p, hsa-miR-1307-3p, hsa-miR-132-5p, hsa-miR-1324, hsa-miR-1343-3p, hsa-miR-136-5p, hsa-miR-137-3p, hsa-miR-139-3p, hsa-miR-140-3p, hsa-miR-142-3p, hsa-miR-142-5p, hsa-miR-143-5p, hsa-miR-148b-3p,
hsa-miR-149-3p, hsa-miR-150-5p, hsa-miR-1539, hsa-miR-155-5p, hsa-miR-15a-3p, hsa-miR-15a-5p, hsa-miR-15b-5p, hsa-miR-16-5p, hsa-miR-17-5p, hsa-miR-181a-2-3p, hsa-miR-184, hsa-miR-185-3p, hsa-miR-185-5p, hsa-miR-186-3p, hsa-miR-186-5p, hsa-miR-188-3p, hsa-miR-1908-5p, hsa-miR-1910-5p, hsa-miR-193a-3p, hsa-miR-193b-3p, hsa-miR-194-3p, hsa-miR-195-5p, hsa-miR-1976, hsa-miR-200c-3p, hsa-miR-204-5p,
hsa-miR-205-3p, hsa-miR-205-5p, hsa-miR-20a-5p, hsa-miR-20b-5p, hsa-miR-211-5p, hsa-miR-2113, hsa-miR-2115-3p, hsa-miR-214-3p, hsa-miR-214-5p, hsa-miR-215-3p, hsa-miR-218-5p, hsa-miR-219b-5p, hsa-miR-22-3p, hsa-miR-221-5p, hsa-miR-223-3p, hsa-miR-2276-3p, hsa-miR-23a-5p, hsa-miR-23b-5p, hsa-miR-24-1-5p, hsa-miR-24-2-5p, hsa-miR-24-3p, hsa-miR-2681-3p, hsa-miR-26b-5p, hsa-miR-27b-3p, hsa-miR-28-5p,
hsa-miR-296-3p, hsa-miR-296-5p, hsa-miR-29a-5p, hsa-miR-29b-2-5p, hsa-miR-302a-3p, hsa-miR-302b-3p, hsa-miR-302c-3p, hsa-miR-302d-3p, hsa-miR-302e, hsa-miR-3064-5p, hsa-miR-3065-3p, hsa-miR-3074-5p, hsa-miR-30a-3p, hsa-miR-30a-5p, hsa-miR-30b-3p, hsa-miR-30b-5p, hsa-miR-30c-1-3p, hsa-miR-30c-2-3p, hsa-miR-30c-5p, hsa-miR-30d-3p, hsa-miR-30d-5p, hsa-miR-30e-3p, hsa-miR-30e-5p, hsa-miR-31-3p, hsa-miR-31-5p,
hsa-miR-3122, hsa-miR-3124-3p, hsa-miR-3126-5p, hsa-miR-3130-3p, hsa-miR-3133, hsa-miR-3135a, hsa-miR-3135b, hsa-miR-3136-3p, hsa-miR-3139, hsa-miR-3148, hsa-miR-3154, hsa-miR-3155a, hsa-miR-3155b, hsa-miR-3156-3p, hsa-miR-3159, hsa-miR-3173-3p, hsa-miR-3176, hsa-miR-3179, hsa-miR-3180, hsa-miR-3180-3p, hsa-miR-3182, hsa-miR-3187-3p, hsa-miR-3187-5p, hsa-miR-3189-3p, hsa-miR-3190-5p,
hsa-miR-3192-3p, hsa-miR-3192-5p, hsa-miR-3196, hsa-miR-3199, hsa-miR-3202, hsa-miR-320d, hsa-miR-324-3p, hsa-miR-329-5p, hsa-miR-330-3p, hsa-miR-331-3p, hsa-miR-335-3p, hsa-miR-335-5p, hsa-miR-338-3p, hsa-miR-33a-5p, hsa-miR-33b-5p, hsa-miR-340-5p, hsa-miR-34a-5p, hsa-miR-3611, hsa-miR-3612, hsa-miR-3619-5p, hsa-miR-3622b-5p, hsa-miR-363-5p, hsa-miR-3652, hsa-miR-365a-5p, hsa-miR-365b-5p,
hsa-miR-3661, hsa-miR-3664-3p, hsa-miR-3664-5p, hsa-miR-367-5p, hsa-miR-3671, hsa-miR-3678-3p, hsa-miR-3679-3p, hsa-miR-3680-3p, hsa-miR-3688-3p, hsa-miR-3689a-3p, hsa-miR-3689b-3p, hsa-miR-3689c, hsa-miR-3689d, hsa-miR-369-3p, hsa-miR-372-3p, hsa-miR-373-3p, hsa-miR-374a-5p, hsa-miR-374b-5p, hsa-miR-377-3p, hsa-miR-378a-5p, hsa-miR-383-3p, hsa-miR-3909, hsa-miR-3911, hsa-miR-3913-5p, hsa-miR-3920,
hsa-miR-3922-3p, hsa-miR-3926, hsa-miR-3929, hsa-miR-3934-3p, hsa-miR-3934-5p, hsa-miR-3937, hsa-miR-3940-5p, hsa-miR-412-3p, hsa-miR-4251, hsa-miR-4252, hsa-miR-4257, hsa-miR-4258, hsa-miR-4260, hsa-miR-4264, hsa-miR-4267, hsa-miR-4270, hsa-miR-4271, hsa-miR-4279, hsa-miR-4284, hsa-miR-4285, hsa-miR-4287, hsa-miR-4292, hsa-miR-4302, hsa-miR-4303, hsa-miR-4306,
hsa-miR-4311, hsa-miR-4313, hsa-miR-4317, hsa-miR-4329, hsa-miR-433-3p, hsa-miR-4423-5p, hsa-miR-4428, hsa-miR-4430, hsa-miR-4434, hsa-miR-4435, hsa-miR-4436a, hsa-miR-4436b-5p, hsa-miR-4438, hsa-miR-4441, hsa-miR-4443, hsa-miR-4446-5p, hsa-miR-4454, hsa-miR-4457, hsa-miR-4471, hsa-miR-4475, hsa-miR-4476, hsa-miR-4478, hsa-miR-4481, hsa-miR-4483, hsa-miR-4485-5p,
hsa-miR-4488, hsa-miR-449b-3p, hsa-miR-4507, hsa-miR-450a-1-3p, hsa-miR-450b-5p, hsa-miR-4510, hsa-miR-4515, hsa-miR-4516, hsa-miR-4517, hsa-miR-4530, hsa-miR-4531, hsa-miR-455-3p, hsa-miR-455-5p, hsa-miR-4638-5p, hsa-miR-4639-5p, hsa-miR-4644, hsa-miR-4650-5p, hsa-miR-4652-3p, hsa-miR-4660, hsa-miR-4663, hsa-miR-4668-5p, hsa-miR-4676-5p, hsa-miR-4685-3p, hsa-miR-4690-5p, hsa-miR-4691-3p,
hsa-miR-4691-5p, hsa-miR-4697-3p, hsa-miR-4697-5p, hsa-miR-4700-3p, hsa-miR-4701-5p, hsa-miR-4704-3p, hsa-miR-4706, hsa-miR-4709-5p, hsa-miR-4711-5p, hsa-miR-4715-3p, hsa-miR-4716-3p, hsa-miR-4716-5p, hsa-miR-4717-5p, hsa-miR-4722-3p, hsa-miR-4722-5p, hsa-miR-4723-5p, hsa-miR-4725-3p, hsa-miR-4726-3p, hsa-miR-4728-5p, hsa-miR-4734, hsa-miR-4742-3p, hsa-miR-4743-3p, hsa-miR-4743-5p, hsa-miR-4745-5p, hsa-miR-4747-5p,
hsa-miR-4749-5p, hsa-miR-4755-3p, hsa-miR-4755-5p, hsa-miR-4762-3p, hsa-miR-4772-3p, hsa-miR-4779, hsa-miR-4781-5p, hsa-miR-4793-5p, hsa-miR-4796-3p, hsa-miR-4797-5p, hsa-miR-484, hsa-miR-485-5p, hsa-miR-493-3p, hsa-miR-497-3p, hsa-miR-498-5p, hsa-miR-5000-3p, hsa-miR-5006-3p, hsa-miR-5008-5p, hsa-miR-500a-5p, hsa-miR-500b-3p, hsa-miR-501-5p, hsa-miR-504-3p, hsa-miR-506-5p, hsa-miR-507, hsa-miR-5091,
hsa-miR-513b-3p, hsa-miR-513b-5p, hsa-miR-5186, hsa-miR-5187-5p, hsa-miR-5189-5p, hsa-miR-5192, hsa-miR-5195-5p, hsa-miR-5196-5p, hsa-miR-5197-3p, hsa-miR-519d-3p, hsa-miR-520a-3p, hsa-miR-520b-3p, hsa-miR-520c-3p, hsa-miR-520d-3p, hsa-miR-520e-3p, hsa-miR-520g-3p, hsa-miR-520h, hsa-miR-521, hsa-miR-526b-3p, hsa-miR-532-3p, hsa-miR-542-3p, hsa-miR-548ag, hsa-miR-548ai, hsa-miR-548as-3p, hsa-miR-548ba,
hsa-miR-548c-3p, hsa-miR-548m, hsa-miR-548s, hsa-miR-551b-5p, hsa-miR-552-3p, hsa-miR-557, hsa-miR-5583-3p, hsa-miR-5584-5p, hsa-miR-5590-3p, hsa-miR-562, hsa-miR-564, hsa-miR-5692b, hsa-miR-5692c, hsa-miR-5693, hsa-miR-5697, hsa-miR-5698, hsa-miR-570-3p, hsa-miR-570-5p, hsa-miR-5700, hsa-miR-5703, hsa-miR-5704, hsa-miR-574-5p, hsa-miR-575, hsa-miR-578, hsa-miR-586,
hsa-miR-588, hsa-miR-589-3p, hsa-miR-590-3p, hsa-miR-598-3p, hsa-miR-604, hsa-miR-607, hsa-miR-6072, hsa-miR-6074, hsa-miR-6085, hsa-miR-612, hsa-miR-6124, hsa-miR-6127, hsa-miR-6129, hsa-miR-6130, hsa-miR-6133, hsa-miR-6165, hsa-miR-619-5p, hsa-miR-623, hsa-miR-625-5p, hsa-miR-626, hsa-miR-631, hsa-miR-635, hsa-miR-640, hsa-miR-647, hsa-miR-6499-3p,
hsa-miR-650, hsa-miR-6501-3p, hsa-miR-6501-5p, hsa-miR-6504-3p, hsa-miR-6504-5p, hsa-miR-6506-5p, hsa-miR-6509-3p, hsa-miR-6512-3p, hsa-miR-6513-5p, hsa-miR-6514-3p, hsa-miR-6515-5p, hsa-miR-6516-5p, hsa-miR-658, hsa-miR-663a, hsa-miR-665, hsa-miR-670-3p, hsa-miR-671-5p, hsa-miR-6720-5p, hsa-miR-6721-5p, hsa-miR-6724-5p, hsa-miR-6727-3p, hsa-miR-6728-5p, hsa-miR-6729-3p, hsa-miR-6731-5p, hsa-miR-6734-5p,
hsa-miR-6736-3p, hsa-miR-6741-3p, hsa-miR-6742-3p, hsa-miR-6745, hsa-miR-6746-3p, hsa-miR-6747-3p, hsa-miR-6748-5p, hsa-miR-6749-3p, hsa-miR-6754-5p, hsa-miR-6755-5p, hsa-miR-6756-5p, hsa-miR-6757-5p, hsa-miR-6760-5p, hsa-miR-6761-5p, hsa-miR-6762-3p, hsa-miR-6766-5p, hsa-miR-6767-3p, hsa-miR-6770-5p, hsa-miR-6773-3p, hsa-miR-6773-5p, hsa-miR-6774-5p, hsa-miR-6776-3p, hsa-miR-6777-5p, hsa-miR-6778-3p, hsa-miR-6779-5p,
hsa-miR-6780a-3p, hsa-miR-6780a-5p, hsa-miR-6780b-5p, hsa-miR-6781-5p, hsa-miR-6783-3p, hsa-miR-6785-5p, hsa-miR-6786-3p, hsa-miR-6787-5p, hsa-miR-6788-5p, hsa-miR-6790-3p, hsa-miR-6791-3p, hsa-miR-6791-5p, hsa-miR-6792-3p, hsa-miR-6794-5p, hsa-miR-6797-5p, hsa-miR-6799-5p, hsa-miR-6804-5p, hsa-miR-6807-5p, hsa-miR-6811-3p, hsa-miR-6813-5p, hsa-miR-6814-5p, hsa-miR-6816-5p, hsa-miR-6820-5p, hsa-miR-6821-3p, hsa-miR-6821-5p,
hsa-miR-6823-5p, hsa-miR-6825-5p, hsa-miR-6828-5p, hsa-miR-6829-3p, hsa-miR-6829-5p, hsa-miR-6832-3p, hsa-miR-6834-5p, hsa-miR-6836-3p, hsa-miR-6839-3p, hsa-miR-6844, hsa-miR-6845-3p, hsa-miR-6846-3p, hsa-miR-6847-3p, hsa-miR-6849-3p, hsa-miR-6851-5p, hsa-miR-6852-3p, hsa-miR-6852-5p, hsa-miR-6853-5p, hsa-miR-6854-5p, hsa-miR-6856-3p, hsa-miR-6860, hsa-miR-6868-3p, hsa-miR-6870-5p, hsa-miR-6875-5p, hsa-miR-6876-5p,
hsa-miR-6877-5p, hsa-miR-6880-5p, hsa-miR-6881-3p, hsa-miR-6882-3p, hsa-miR-6883-5p, hsa-miR-6884-5p, hsa-miR-6888-3p, hsa-miR-6889-5p, hsa-miR-6890-3p, hsa-miR-6891-3p, hsa-miR-6891-5p, hsa-miR-7-5p, hsa-miR-708-5p, hsa-miR-7106-5p, hsa-miR-7107-5p, hsa-miR-7110-3p, hsa-miR-7111-3p, hsa-miR-7111-5p, hsa-miR-7151-3p, hsa-miR-7155-3p, hsa-miR-7160-3p, hsa-miR-7160-5p, hsa-miR-744-3p, hsa-miR-7515, hsa-miR-761,
hsa-miR-764, hsa-miR-765, hsa-miR-769-5p, hsa-miR-7702, hsa-miR-7847-3p, hsa-miR-7851-3p, hsa-miR-7977, hsa-miR-8052, hsa-miR-8057, hsa-miR-8059, hsa-miR-8064, hsa-miR-8068, hsa-miR-8073, hsa-miR-8076, hsa-miR-8085, hsa-miR-8485, hsa-miR-873-5p, hsa-miR-877-3p, hsa-miR-887-5p, hsa-miR-889-3p, hsa-miR-891a-3p, hsa-miR-892c-5p, hsa-miR-92a-3p, hsa-miR-92b-5p, hsa-miR-93-5p,
hsa-miR-939-3p, hsa-miR-9500
